Organism: Homo sapiens
Source: Enrichr library Orphanet Augmented 2021
Set type: genes associated with a disease
Resource: http://www.orphadata.org/

Genes (101):
- LPXN (leupaxin)
- CARD16 (caspase recruitment domain family member 16)
- CASP1 (caspase 1)
- BIRC3 (baculoviral IAP repeat containing 3)
- NLRC5 (NLR family CARD domain containing 5)
- APOL3 (apolipoprotein L3)
- GBP5 (guanylate binding protein 5)
- RIGI (RNA sensor RIG-I)
- IFIT3 (interferon induced protein with tetratricopeptide repeats 3)
- IL7R (interleukin 7 receptor)
- DHX58 (DExH-box helicase 58)
- IFIH1 (interferon induced with helicase C domain 1)
- GLIPR1 (GLI pathogenesis related 1)
- APOL1 (apolipoprotein L1)
- XAF1 (XIAP associated factor 1)
- VSIR (V-set immunoregulatory receptor)
- SELPLG (selectin P ligand)
- OAS2 (2'-5'-oligoadenylate synthetase 2)
- APOL6 (apolipoprotein L6)
- CMAHP (cytidine monophospho-N-acetylneuraminic acid hydroxylase, pseudogene)
- TLR1 (toll like receptor 1)
- RTP4 (receptor transporter protein 4)
- GBP4 (guanylate binding protein 4)
- PARP9 (poly(ADP-ribose) polymerase family member 9)
- BTN3A3 (butyrophilin subfamily 3 member A3)
- CTSS (cathepsin S)
- PTPRC (protein tyrosine phosphatase receptor type C)
- ERAP2 (endoplasmic reticulum aminopeptidase 2)
- NMI (N-myc and STAT interactor)
- IFI44L (interferon induced protein 44 like)
- SP140 (SP140 nuclear body protein)
- PHF11 (PHD finger protein 11)
- SRGN (serglycin)
- GVINP1 (GTPase, very large interferon inducible pseudogene 1)
- SP140L (SP140 like nuclear body protein)
- ZNFX1 (zinc finger NFX1-type containing 1)
- DTX3L (deltex E3 ubiquitin ligase 3L)
- GIMAP2 (GTPase, IMAP family member 2)
- MR1 (major histocompatibility complex, class I-related)
- TNFSF10 (TNF superfamily member 10)
- OAS1 (2'-5'-oligoadenylate synthetase 1)
- PLEK (pleckstrin)
- TAP1 (transporter 1, ATP binding cassette subfamily B member)
- PTPN22 (protein tyrosine phosphatase non-receptor type 22)
- EPSTI1 (epithelial stromal interaction 1)
- LAPTM5 (lysosomal protein transmembrane 5)
- TNFRSF14 (TNF receptor superfamily member 14)
- CARINH (colitis associated IRF1 antisense regulator of intestinal homeostasis)
- BTN3A2 (butyrophilin subfamily 3 member A2)
- DOCK2 (dedicator of cytokinesis 2)
- TAPBPL (TAP binding protein like)
- PARP14 (poly(ADP-ribose) polymerase family member 14)
- APOBEC3G (apolipoprotein B mRNA editing enzyme catalytic subunit 3G)
- ARHGDIB (Rho GDP dissociation inhibitor beta)
- SAMD9 (sterile alpha motif domain containing 9)
- MX1 (MX dynamin like GTPase 1)
- FYB1 (FYN binding protein 1)
- PLAAT4 (phospholipase A and acyltransferase 4)
- LGALS9 (galectin 9)
- RIPK3 (receptor interacting serine/threonine kinase 3)
- GBP1 (guanylate binding protein 1)
- IFI16 (interferon gamma inducible protein 16)
- DPYD (dihydropyrimidine dehydrogenase)
- UBA7 (ubiquitin like modifier activating enzyme 7)
- DDX60L (DExD/H-box 60 like)
- NCF2 (neutrophil cytosolic factor 2)
- IRF2 (interferon regulatory factor 2)
- CASP4 (caspase 4)
- SP110 (SP110 nuclear body protein)
- IRF1 (interferon regulatory factor 1)
- GBP2 (guanylate binding protein 2)
- ERAP1 (endoplasmic reticulum aminopeptidase 1)
- PSMB8 (proteasome 20S subunit beta 8)
- IFI44 (interferon induced protein 44)
- PSMB9 (proteasome 20S subunit beta 9)
- FLI1 (Fli-1 proto-oncogene, ETS transcription factor)
- APBB1IP (amyloid beta precursor protein binding family B member 1 interacting protein)
- DDX60 (DExD/H-box helicase 60)
- RSAD2 (radical S-adenosyl methionine domain containing 2)
- CARD6 (caspase recruitment domain family member 6)
- HCLS1 (hematopoietic cell-specific Lyn substrate 1)
- TRIM38 (tripartite motif containing 38)
- SAMD9L (sterile alpha motif domain containing 9 like)
- EVI2B (ecotropic viral integration site 2B)
- EVI2A (ecotropic viral integration site 2A)
- CYLD (CYLD lysine 63 deubiquitinase)
- IFIT2 (interferon induced protein with tetratricopeptide repeats 2)
- TRIM22 (tripartite motif containing 22)
- IRF9 (interferon regulatory factor 9)
- MX2 (MX dynamin like GTPase 2)
- TRIM34 (tripartite motif containing 34)
- GBP3 (guanylate binding protein 3)
- SP100 (SP100 nuclear body protein)
- DOCK10 (dedicator of cytokinesis 10)
- BTN3A1 (butyrophilin subfamily 3 member A1)
- LSP1 (lymphocyte specific protein 1)
- LY96 (lymphocyte antigen 96)
- CLEC2B (C-type lectin domain family 2 member B)
- ALOX5AP (arachidonate 5-lipoxygenase activating protein)
- CYTH4 (cytohesin 4)
- B2M (beta-2-microglobulin)

Set: Ataxia-pancytopenia syndrome ORPHA:2585
